# protein/peptide modification: decreased (4-nitroquinoline N-oxide)

Organism: Saccharomyces cerevisiae S288C
Source: Saccharomyces Genome Database phenotype annotations

Genes whose perturbation gives this phenotype (2):
- MBF1 (multiprotein-bridging factor 1): null, classical genetics, decreased phosphorylation of eIF2α (Sui2p), a Gcn2-activating stress inducer, in the null mutant upo PMID:39566505
- SMY2 (Smy2p): null, classical genetics, delay and overall reduction in the processing of monoubiquitinated Def1p to active pr-Def1p in the p PMID:36288698

Parent terms: is a protein/peptide modification: decreased
